Organism: Homo sapiens
Source: miEAA, miRWalk GO mature

microRNAs (1):
hsa-miR-346

microRNA set: GO0042105 alpha beta t cell receptor complex
